Disease: autosomal recessive intellectual developmental disorder 14
Species: Caenorhabditis elegans
Database: Alliance of Genome Resources disease annotations
Description: An autosomal recessive intellectual developmental disorder that has material basis in homozygous mutation in the TECR gene on chromosome 19p13.
Identifier: DOID:0081188
Synonyms: INTELLECTUAL DISABILITY, AUTOSOMAL RECESSIVE 14; mental retardation, autosomal recessive 14; MRT14; TECR-RELATED CONDITION
Parent terms: is a autosomal recessive intellectual developmental disorder
Evidence codes: IEA electronic annotation

Associated genes (1):
- art-1 (putative very-long-chain enoyl-CoA reductase art-1): implicated via orthology, IEA based on TECR (Hsa)
